Organism: Homo sapiens
Source: DisGeNET, all sources
Class: Sign or Symptom

Score below 0.1, mostly text-mined (6):
- MT-CO2 (mitochondrially encoded cytochrome c oxidase II)
- PPARG (peroxisome proliferator activated receptor gamma)
- PTGS1 (prostaglandin-endoperoxide synthase 1)
- PTGS2 (prostaglandin-endoperoxide synthase 2)
- SCN5A (sodium voltage-gated channel alpha subunit 5)
- MTCO2P12 (MT-CO2 pseudogene 12)

Disease: Body Temperature Changes
UMLS: C0005904
